Phenotype: abnormal positive T cell selection
Species: Mus musculus
Database: Mouse Genome Informatics, Mammalian Phenotype annotations of single-gene genotypes
Description: any anomaly in the process of sparing immature T cells which react with self-MHC protein complexes with low affinity levels from apoptotic death
Identifier: MP:0004919
Parent terms: is a abnormal T cell selection

Genes whose perturbation gives this phenotype (15):
- Cd74 (CD74 antigen (invariant polypeptide of major histocompatibility complex, class II antigen-associated)): Cd74<tm1Liz>/Cd74<tm1Liz> PMID:10843678
- Cd8a (CD8 subunit alpha): Cd8a<tm1Asin>/Cd8a<tm1Mak> PMID:17082573
- Elk4 (ETS transcription factor ELK4): Elk4<tm1Rtr>/Elk4<tm1Rtr> PMID:14770179
- H2-DMa (histocompatibility 2, class II, locus DMa): H2-DMa<tm1Luc>/H2-DMa<tm1Luc> PMID:10843678; H2-DMa<tm1Lkrl>/H2-DMa<tm1Lkrl> PMID:8638109
- Immp2l (IMP2 inner mitochondrial membrane peptidase-like (S. cerevisiae)): Immp2l<Tg(HLA-A/H2-D)2Enge>/? PMID:8786307
- Itk (IL2 inducible T cell kinase): Itk<tm1Litt>/Itk<tm1Litt> PMID:19009524
- Lcp2 (lymphocyte cytosolic protein 2): Lcp2<twm>/Lcp2<twm>
- Prkcq (protein kinase C, theta): Prkcq<tm1Litt>/Prkcq<tm1Litt> PMID:22155788
- Ptpn2 (protein tyrosine phosphatase, non-receptor type 2): Ptpn2<tm1Mtr>/Ptpn2<tm1Mtr> PMID:22590589; Ptpn2<tm2.1Ttig>/Ptpn2<tm2.1Ttig> PMID:22590589
- Ptprc (protein tyrosine phosphatase receptor type C): Ptprc<tm1Tyb>/Ptprc<tm1Tyb> PMID:10508267
- Rasgrp1 (RAS guanyl releasing protein 1): Rasgrp1<lag>/Rasgrp1<lag> PMID:12932358
- Themis (thymocyte selection associated): Themis<tm1Gasc>/Themis<tm1Gasc> PMID:19597499
- Tox (thymocyte selection-associated high mobility group box): Tox<tm1.1Kay>/Tox<tm1.1Kay> PMID:20818394
- Vav1 (vav guanine nucleotide exchange factor 1): Vav1<tm2Bbd>/Vav1<tm2Bbd> PMID:19009524
- Zap70 (zeta-chain (TCR) associated protein kinase): Zap70<mrtle>/Zap70<mrtle>; Zap70<m1Saka>/Zap70<m1Saka> PMID:14647385; Zap70<tm2.1Weis>/Zap70<tm2.1Weis> PMID:19841086
